Organism: Homo sapiens
Source: miEAA, NPInter precursor

microRNAs (1):
- hsa-mir-137

microRNA set: AC000110.1
